GO term: phosphatidic acid binding
Species: Nakaseomyces glabratus CBS 138
Database: Gene Ontology annotations
Description: Binding to phosphatidic acid, any of a class of glycerol phosphate in which both the remaining hydroxyl groups of the glycerol moiety are esterified with fatty acids.
Identifier: GO:0070300
Synonyms: phosphatidate binding
Parent terms: is a phospholipid binding; is a anion binding
Aspect: molecular function
Evidence codes: IEA electronic annotation

Genes annotated directly (1):
- CAGL0G03861g: enables, IEA
